Organism: Homo sapiens
Source: Harmonizome dataset CCLE Cell Line Proteomics
Set type: cell line
Association: gene-cell line associations by differential expression of genes across cell lines
Measurement: protein expression by mass spectrometry

Genes (332):
CRAMP1, HMBOX1, RAB28, FOXM1, P4HA1, SACK1B, LCORL, PPL, ZNF146, ANKS1B, PROS1, NHS, RBBP8, TULP3, CDC42EP3, ALCAM, PLXNB3, KLK6, RHBDD2, BSPRY, ASAP2, SLC30A1, FHL1, AMFR, LPCAT1,
PMF1-BGLAP, KCTD18, NUCB1, PARD6B, SCARB2, SERF2, SGSH, EML2, PAK6, ABHD11, TCTN3, BAIAP2L1, CRACD, CAV2, NFS1, EHD2, RTN2, RUFY1, SIKE1, SOX5, DSTYK, MYH10, SLC9A8, DPF3, DRAP1,
TIMM9, LTBP2, UHRF1, ARID5B, ENDOG, PTGES2, CPD, CPTP, ABAT, KIF21A, LAMTOR1, NTPCR, ACTN4, UIMC1, NOL4L, DESI1, NUP160, NHLRC3, SIPA1L2, SOX10, CBLL1, MAGED1, UBP1, RTRAF, GOLM1,
SMARCA1, C1orf52, TNFRSF10A, CISD2, LRP11, RBBP9, KRT85, RAVER1, WASF1, GAS2L1, CEP120, MYL6, UGT1A6, AKAP6, COPRS, NT5E, HPCAL4, RAB10, RABGAP1L, EIF4A2, TRIM47, NFIX, SMAD2, MIER3, ACAD11,
USE1, CARD16, HEXIM1, PIR, CEP170B, BTAF1, PDE4DIP, TCEAL4, NUSAP1, GTF2IRD1, VPS26A, TCOF1, DHCR24, MICALL1, PABIR1, GNG12, PNMA5, CUL4B, GEMIN6, EEF1AKMT2, TBCB, MCTS1, GPC1, EPB41L5, RANBP17,
CUTA, NRGN, CFAP97, RAB8A, HAUS7, FXR1, MCRIP2, STAMBP, TMCC3, SVIP, TIMP1, PTPRF, THUMPD2, NGRN, PPP1R15B, FOXRED2, ADSL, LIPE, PLEKHA6, AKIRIN2, CKMT2, PRKAR2B, MAPT, SLC67A1, BCLAF3,
PRCC, POLR1B, TAF1B, ARPIN, TPM1, HNRNPC, HLA-A, GLUL, HELZ2, CCDC120, PIP5K1C, CPNE1, GATB, ARPC5, DSN1, LLPH, HDAC1, RASSF8, POC1B-GALNT4, GTPBP6, PPA2, CNDP2, LTBP1, DVL3, HAGHL,
ANK2, FNBP1, KRT16, RPL18A, ZNF8, NECTIN1, MAD2L2, NTMT1, ATF1, SCRIB, MACROH2A2, INPPL1, PLEKHA7, DPY19L3, MFN2, PRC1, HDAC8, NOC4L, HRAS, NEBL, EHBP1, ANXA9, METTL15, PYCR2, GMEB1,
NUP88, DNM1L, CYB5A, EIF3F, DCDC1, DNAJB14, ERO1A, EPB41L1, ISG15, SRRM1, VMA12, VAPA, CHMP5, GAP43, RAI14, TSR1, TXNDC17, CHRNE, THBS2, FZD1, LGALS1, TAGLN3, CAND2, UBN2, TUBG1,
NUP43, ANKRD11, GBA1, CTPS1, CAMK2D, SALL1, TBCEL, RAE1, KIFC3, ZFAND6, GORASP1, PAGR1, PTTG1, CNNM4, SNRPB2, GOSR2, KRT76, PTK7, AGPAT3, PHF6, ANKRD30A, CENPO, CDC42BPB, SH3GLB2, PACS1,
MIA2, LRP6, KIAA0586, WDR33, TRA2A, CAPZB, MRNIP, VSNL1, MATN2, SYPL1, DIS3L2, MAP3K20, LASP1, IKZF4, PRPF40B, CEP170, MCAM, CTR9, AK1, NCOA6, SAMD9L, ATP9A, RAB9A, AFF4, MFSD11,
SORBS1, MEAF6, EMC7, UQCRC2, PSMB10, SPINT1, PDRG1, DDHD1, MAGOHB, TMOD3, LIN54, LARP6, RPS8, RASSF5, PPIE, GPBP1L1, ITGB4, PABPC4, ABHD6, EXOC3L4, PSAP, ANKRD16, SDHC, NOVA2, PCDHGB2,
CDK5RAP1, CNP, RNMT, KAZN, IBA57, KRT6B, PREPL, RAB13, MTA1, CPSF6, SRPK2, GLS, U2AF1, KMO, IGF2BP1, MAPK8, CTNND1, GALNT11, SKIC8, ABCA3, MCM2, NGDN, STRN3, LIMD2, TGFB1I1,
OGA, MBOAT2, STN1, CAMK1D, ANKRD46, ZNF687, PROSER2

Gene list: MOLM13_HAEMATOPOIETIC_AND_LYMPHOID_TISSUE
Acute Myeloid Leukemia cell line (Cancer Cell Line Encyclopedia)
Link: https://depmap.org/portal/cell_line/MOLM13_HAEMATOPOIETIC_AND_LYMPHOID_TISSUE
